GO term: membrane depolarization during SA node cell action potential
Species: Rattus norvegicus
Database: Gene Ontology annotations
Description: The process in which SA node cardiac muscle cell membrane potential changes in the depolarizing direction from the negative resting potential towards the positive membrane potential that will be the peak of the action potential.
Identifier: GO:0086046
Synonyms: membrane depolarization involved in regulation of SA node cardiac muscle cell action potential; membrane depolarization involved in regulation of SAN cardiac muscle cell action potential; membrane depolarization involved in regulation of sinoatrial node cardiac muscle cell action potential
Parent terms: is a membrane depolarization during cardiac muscle cell action potential; part of SA node cell action potential
Aspect: biological process
Evidence codes: ISO sequence orthology; ISS sequence or structural similarity

Genes annotated directly (4):
- Cacna1d (calcium voltage-gated channel subunit alpha1 D): acts upstream of or within, ISO | involved in, ISO
- Cacna1g (calcium voltage-gated channel subunit alpha1 G): involved in, ISS
- Hcn4 (hyperpolarization activated cyclic nucleotide-gated potassium channel 4): involved in, ISO
- Scn5a (sodium voltage-gated channel alpha subunit 5): involved in, ISS; ISO
